# SRF (serum response factor)

Organism: Homo sapiens
Source: ChEA3 tissue library, brain
Content: genes co-expressed with the factor in samples of this tissue

Co-expressed genes (300):
PTBP1 CFL1 EIF4A1 HNRNPUL1 KHSRP PFN1 HMGA1 YBX1 UBE2I PPP1R14B RPL28 FUS NOP53 GNB2 HNRNPM SEPTIN9 TMEM200B ACTN1 FSCN1 RPL7A LMNB2 RPS2 RPL24 SCRIB IGDCC3
TKT PPDPF PCBP1 EIF5A SMARCD1 EEF2 CENPV RPS17 RPL35 RPL10A RPL11 SLC25A6 MTA1 RPS26 RPL6 HMGN1 PCBP2 RPSA RPL18 RPL4 RPL22 RALY ATXN2L RPLP2 CTB-63M22.1
B4GALT2 GANAB LSM4 SMARCA4 TCF3 NUCLEOLIN H1-10 DAZAP1 NECTIN2 SLC25A3 SZRD1 ILF3 RPS16 PRMT1 RPS24 PPP4C PABPC1 UBE2S ATF4 WDR1 ACTN4 SLC2A4RG PHB2 TRIM28 TPM4
GNAI2 CSNK1G2 HSF1 SAFB SF1 FASN IER5L AC010970.2 CNN2 RPL30 RPL19 EIF4G1 MARCKSL1 PTMS RPS21 MAPKAPK2 CCN1 EWSR1 MIDN BTF3 RPL10 PDLIM7 KDELR1 FBL HDGF
RP11-452G18.2 ZFAND3 C1QBP WIZ RPL23AP42 OAZ1 COTL1 RPS13 PABPN1 GJD3 RPS10 RCC2 FAU TPM3 CDC37 H3-3A LMNB1 RPL8 NDUFAF8 MEX3A H2AX PDAP1 CTDNEP1 NACA AC090498.1
RPL12 SERF2 VCP PARP1 MGAT4B RPL14 MYO1C RPL27 U2AF2 RPL32 PSMD3 CNOT12 RBM3 CORO1B FLNA SERPINH1 APH1A CRABP2 ANP32A SURF4 SF3A2 CKAP4 RP11-864N7.2 ZYX SERBP1
UBA52 DAG1 HCFC1 LRRC59 COX5A IGF2BP1 MYH9 RPL31 RPS7 GRK6 SRM EHD1 RABL6 RPL26 RPS23 RANBP1 RPL27A RP11-691N7.6 NSUN2 RPS20 VARS1 NME2 RPL37 AC016739.2 NES
CSNK1E RCN1 DBN1 RP11-621K7.1 EIF3B AC006386.1 AC012005.1 AP3D1 CHLSN AC000089.3 ELAVL1 RPS25 RPS5 PTTG1IP RPL17 SNRPA RCOR2 PNKP COL4A2 RPL13A TRAF4 SF3B4 UBTF DAP MACROH2A2
SLC7A5 SNRPB TRIR RBM14 RPS12 SLC4A2 NACC1 SLC2A1 DCAF15 RPS18 SF3A1 TMA7 SMPD4 PFDN2 CERS2 C11orf24 RPL36 SHC1 MYL9 YIPF2 MZT2B METRN CLTA SDF4 RPS29
LRP5 MCRIP1 URM1 ABL1 FKBP10 VPS4A VAV2 RPS27 RPL38 PYCR1 ACTG1 MDK RPS9 LAPTM4B HINT1 NOL7 JUN NR2F2 GTPBP6 RPS28 ANP32B RPL13 P4HB EEF1D CD151
ABHD17A PIEZO1 SF3B2 TM9SF4 RPS15 CHD4 AC012314.1 AC012314.2 AC012314.3 AC012314.4 AC012314.5 AC012314.6 PDCD5 MIF FOXP4 SLC75A1 E2F4 RPLP0 SDC1 PHC2 SOX3 TNFRSF12A MACROH2A1 CLPTM1L TLN1
AKT1 BRD4 CCND1 HMG20B MCL1 EPB41 LOC102724594 PKN3 YIF1A RECQL4 HNRNPA3 AC007551.2 RNPS1 NR2F6 PBX2 NOTCH3 BAG6 RPS4X SPINDOC CDCA4 COL18A1 DTX4 TAX1BP3 SRSF9 IER2
